multinodular goiter
Homo sapiens, Rat Genome Database disease ontology annotations

A goiter characterized by a multinodular enlargement of the thyroid gland.

Identifier: DOID:0050489
Parent terms: is a nodular goiter
Child terms with annotated genes: Multinodular Goiter 1 (2)
Evidence codes: IAGP association of genotype and phenotype

Genes annotated directly (1):
- PTEN (phosphatase and tensin homolog): IAGP from ClinVar PMID:14711368

Further genes annotated to more specific terms (2):
DICER1, TG
